# PMC9882204-media-5.xlsx-IRE1 XBP1s-IRE1 XBP1s Target Geneset ERN1

Organism: Homo sapiens
Source: Enrichr library Rummagene kinases
Set type: gene sets mined from supplementary tables of open-access papers
Resource: https://rummagene.com/

Genes (16):
LMAN1 SSR3 OSTC HSPA13 DNAJB9 DERL2 EDEM2 MBNL2 PDIA5 FICD UFM1 DNAJC10 STT3A SRP19 SRPRB SSR1

Study: PMC9882204
